Organism: Homo sapiens
Source: Harmonizome dataset CCLE Cell Line Gene CNV Profiles
Set type: cell line
Association: gene-cell line associations by copy number variation of gene across cell lines
Measurement: copy number variation by microarray

High copy number (195):
MYH11, RPL13AP20, GPRC5A, TJP2, IQSEC3, HUNK, SERPINB3, GBX2, ASB18, OR4F17, CATSPER2, RAB3GAP1, MAP3K19, SLC19A1, SCN11A, ACMSD, CCNT2, CCNT2-AS1, CKMT1A, LINC01002, DMRTB1, SLC25A3P1, ZNF709, TMEM51, SASH1,
CMTR2, MAP1LC3B, C16orf95, APOOP5, CHST4, ZNF19, FBXO31, TAT, CALB2, LRP8, PMFBP1, MARVELD3, ZNF23, GNAO1-AS1, ZNF821, IST1, ATXN1L, LOC283856, DHODH, PKD1L3, SNORD71, PHLPP2, SNORA70D, AP1G1, IRX3,
KLHDC4, SLC7A5, JPH3, CA5A, HPR, HP, COL18A1, ZNF319, MMP15, USB1, BANP, DHX38, CFAP20, CFAP263, TAS2R43, TXNL4B, CPNE2, CETP, NLRC5, MIR3935, MIR5189, SALL1, ZFPM1, ZCCHC14, HERPUD1,
CYLD, NOD2, LOC100287036, MVD, IL17C, CYBA, C12orf42, CNEP1R1, HEATR3, PRSS54, CASC16, SLC12A3, MORN3, ORAI1, SNX20, KIFC3, CSNK2A2, CBLN1, C16orf78, MIR138-2, LINC01089, SETD1B, HPD, RHOF, SETD6,
NDRG4, GINS3, SNORA50A, SNORA46, LOC643802, MT1B, MT1F, MT1X, MT1IP, MT1H, MT1G, STAB2, ZNF469, FOXF1, DOK4, POLR2C, COQ9, SHCBP1, CRNDE, IRX5, FENDRR, LINC00919, LINC02911, AKTIP, SLC41A2,
CES5A, PABPN1L, CIAPIN1, CCL17, TRAPPC2L, CX3CL1, CCL22, IRX6, CCDC102A, RPGRIP1L, NUP93, SLC38A7, FCSK, CDT1, APRT, GALNS, PDP2, CA7, TOX3, KATNB1, FOXC2, FOXL1, FLJ30679, MTHFSD, GOT2,
TMEM120B, NKD1, BCL7A, PSMD9, CFAP251, NETO2, MTSS2, RNF166, PHETA1, CIAO2B, RRAD, CDH16, MIR4722, MT3, MT4, CTU2, OGFOD1, NUDT21, SNAI3, BBS2, AMFR, MT1A, MT1M, MT1E, MT1JP,
MT1L, MT1DP, MT2A, SNAI3-AS1, ADGRG5, CAPNS2, LPCAT2, MMP2, TCP11L2, LOC146513, LINC00917, PSME3IP1, LOC400548, CIBAR2, POLR3B, LOC727710, LINC00311, MIR5093, CKAP4, NUAK1

Low copy number (559):
PSORS1C1, PSORS1C2, MUC15, HCG27, TCF19, POU5F1, HLA-C, ANO3, PSORS1C3, MIR3978, MDC1, PPP1R18, NRM, DHX16, C6orf136, ATAT1, TUBB, IER3, FLOT1, SFTA2, VARS2, DDR1, MIR4640, GTF2H4, TMEM164,
ARHGAP15, CCHCR1, HLA-B, MUC21, TAF4, OR12D2, OR11A1, OR14J1, OR10C1, OR12D3, OR5V1, TRIM27, LOC401242, OR2W1, LOC100129636, OR2B3, ZNF311, OR2J3, ABCF1, PPP1R10, MIR877, GNL1, HLA-E, PRR3, MRPS18B,
SPOP, NKAPL, ZSCAN26, ZKSCAN4, ZSCAN9, TOB2P1, ZSCAN31, GPX5, SCAND3, ZSCAN23, ZSCAN12, MUC22, CDSN, C6orf15, MUCL3, NKX6-1, OR2H1, ZNF204P, ZNF391, ZNF184, ZKSCAN3, MRS2, KAAG1, HDGFL1, ALDH5A1,
NRSN1, ZSCAN12P1, ZNF165, NFAM1, ZKSCAN8, OR2B6, PGBD1, ZSCAN16, OR2B2, H2AC17, H2BC17, H3C12, TSPAN18, WDFY3-AS2, GPX6, HLA-F, GABBR1, UBD, HLA-G, HCG4, LOC554223, VN1R10P, POM121L2, PRSS16, H2BC11,
H4C9, H2BC12, H2AC11, MIR3143, H2AC12, LOC100270746, TRIM40, TRIM15, TRIM10, TRIM26, HLA-L, RPP21, TRIM31, ZNF322, ABT1, PPP1R11, POLR1H, LINC01012, CDS1, MAS1L, HLA-J, H3C8, H2BC10, H4C6, H4C7,
H3C7, H2BC9, TDP2, ACOT13, C6orf62, H2AC2P, H2AC4, SLC17A4, SLC17A1, MICA, H1-5, H2AC16, H4C13, H3C11, LOC100131289, H2BC13, H3C10, H2BC14, H2AC13, H2AC14, H4C11, H2AC15, H4C12, H2BC15, MIR4451,
ZFP57, MOG, SIPA1L3, SNORD32B, OR2H2, APLNR, LRRC55, IFITM4P, H3C2, SLC17A2, H4C2, SLC17A3, TRIM38, H4C1, H3C1, H1-1, HCG11, HMGN4, BTN1A1, LOC285819, BTN3A2, BTN2A2, BTN2A3P, PRL, RNF39,
BTN3A3, NBAT1, SOX4, ID4, LINC01015, WDFY3, H4C8, KCTD20, GMNN, RIPOR2, KIAA0319, H1-2, H2AC1, H2BC1, CMAHP, SCGN, BMP3, RASGEF1B, RNF182, RANBP9, NOL7, TBC1D7, SIRT5, LOC100130357, ERVFRD-1,
SMIM13, COQ2, HPSE, HNRNPDL, ENOPH1, TMEM150C, LINC00575, TRIM39-RPP21, TRIM39, P2RX3, SSRP1, CNOT12, HLA-F-AS1, BTN3A1, NHLRC1, TPMT, H4C3, H1-6, H1-3, STK3, NRN1, HFE, PRKG2, CD83, MCUR1,
ELOVL2, TMEM14B, TMEM170B, MAK, PLAC8, HELQ, MRPS18C, ABRAXAS1, GPAT3, MIR575, GUSBP2, CD24, PRDM8, SCARNA27, EEF1E1, BLOC1S5, EEF1E1-BLOC1S5, PIP5K1P1, RNF144B, HCG17, HCG18, HULC, SLC35B3, THAP9, THAP9-AS1,
MIR548A1, RBM24, FAM217A, FAM50B, KDM1B, KIF13A, DEK, H3C6, PPP1R3G, MIR3691, LINC00240, TMEM14C, DOCK2, GFOD1, SSR1, COPS4, SEC31A, SNRNP48, FGF5, PCAT4, TXNDC5, BMP6, EDN1, DCAF10, RIOK1,
TFAP2A, TFAP2A-AS1, LINC00518, MIR5689, RREB1, CAGE1, FAM8A1, NUP153, DSP, HCG9, PAK1IP1, MIR4639, MYLIP, ECI2, PRP4K, H2AC6, H2BC4, H2BC8, H2AC8, GPLD1, RPP40, OR2J2, CDK14, ANTXR2, POLR1HASP,
H4C4, H2BC6, TUBB2B, LINC01011, GMPR, TUBB2A, LOC100507194, NQO2, BPHL, HTATSF1P2, RIPK1, LY86, TEX56P, NKX3-2, LINC01096, LINC01097, MIR5091, H2AC7, H4C5, H3C4, H2BC7, MIR3134, C1QTNF7, GCM2, HIVEP1,
CPEB2, CDYL, GRPEL1, FLJ36777, TADA2B, LOC100129931, CFAP184, USP17L9P, USP17L17, USP17L6P, USP17L15, USP17L19, USP17L11, USP17L13, USP17L18, USP17L10, USP17L12, USP17L26, USP17L28, USP17L22, USP17L30, USP17L21, USP17L25, USP17L5, USP17L24,
USP17L29, USP17L20, USP17L27, MIR4454, LOC93622, MRFAP1L1, S100P, BLOC1S4, MRFAP1, KIAA0232, H1-4, MIR548I2, BTN2A1, ADTRP, LIN54, FEM1C, CLRN2, MED28, MIR4645, SERPINB9, SERPINB9P1, SERPINB6, LAP3, BOD1L1, LINC01085,
MIR378D1, DTNBP1, JAKMIP1, H2BC5, CD38, ZBED11, CC2D2A, CRIPAK, LOC100129917, ASPNAT, NICOL1, TACC3, SLBP, TMEM129, FAM53A, CPEB2-DT, MIR4798, WFS1, MAN2B2, FGFBP2, FGFBP1, TAPT1, TAPT1-AS1, MIR572, H2BC3,
H3C3, HS3ST1, RNF212, TMED11P, HCG22, DNAH7, DRD5, MIR3138, DCAF16, ATP1A1-AS1, ATP1A1, HMX1, LOC650293, GALC, LOC100506207, SERPINB1, CCDC112, PGGT1B, TRIM36, CAP2, HTRA3, TRMT44, ARL17B, SLC75A1, SH3BP2,
QDPR, TBC1D14, CCZ1, MIR320B1, LOC100130872, SPON2, ATP5ME, SLC49A3, MYL5, LOC285484, PCGF3, BST1, FBXL5, MIR943, HNRNPD, ELOVL2-AS1, HAUS3, MXD4, MIR4800, MIR4274, CD2, GPATCH2, NCAPG, WDR1, CD58,
AOPEP, LOC100133461, WRNIP1, CRMP1, ACOX3, C6orf52, NOP14, NOP14-AS1, HGFAC, LRPAP1, PXDC1, HTT-AS, SYCP2L, LY86-AS1, ZNF141, ZNF876P, UVSSA, MAEA, LYRM4, LINC01600, FAM184B, NELFA, SCARNA22, LOC646762, LETM1,
F13A1, GRK4, LINC00955, POLN, ADRA2C, ABCA11P, HSP90AB2P, CTBP1-DT, RGS12, GCNT2, ADD1, DOK7, TNIP2, E2F3, FOXC1, ZNF732, PDE6B, ZNF518B, ZNF721, FGFR3, SPMIP8, GPR78, OTOP1, TMEM128, LYAR,
ZBTB49, PIGG, AFAP1-AS1, LINC01587, FAM193A, MSX1, RAB28, NEDD9, NSD2, RNF4, FGFRL1, SLC26A1, IDUA, CPZ, MBOAT1, PHACTR1, GAK, FOXQ1, FOXF2, CYTL1, MSANTD1, NRXN1, FAM86EP, CFAP99, NSG1,
STX18, AFAP1, TMEM232, HTT, PSAPL1, SH3TC1, CLNK, ZFYVE28, SCD5, LCORL, CPLX1, FLNB, CES2, EVC, LDB2, PROM1, HLA-A, GMDS-DT, NALF1, TMEM175, DGKQ, STX18-AS1, GFUS, TRPS1, CTBP1,
CFAP299, EVC2, TSPEAR, PSMG4, JARID2, SLC22A23, MYLK4, DYNC2H1, DEFB131A

Gene list: TGBC11TKB
A immortal human stomach-derived cell line cell that has the characteristics: Japanese gastric cancer, lymph node metastated. (Cell Line Ontology, CLO_0050801)
